microRNA set: NONHSAG026416
Species: Homo sapiens
Database: miEAA, NPInter precursor

microRNAs (3):
hsa-mir-194-2, hsa-mir-32, hsa-mir-6766
